positive regulation of ERBB3 signaling pathway
Bos taurus, Gene Ontology annotations

Any process that activates or increases the frequency, rate or extent of ERBB3 signaling pathway.

Identifier: GO:1905580
Synonyms: positive regulation of ERBB3 signalling pathway; positive regulation of HER3 signaling pathway; positive regulation of receptor tyrosine-protein kinase erbB-3 signaling pathway; up regulation of ERBB3 signaling pathway; up regulation of ERBB3 signalling pathway; up regulation of HER3 signaling pathway
Parent terms: is a positive regulation of ERBB signaling pathway; is a regulation of ERBB3 signaling pathway
Regulates: positively regulates ERBB3 signaling pathway
Aspect: biological process
Evidence codes: IEA electronic annotation

Genes annotated directly (1):
- RTN4 (reticulon 4): involved in, IEA
